Hereditary Nonpolyposis Colorectal Cancer
Homo sapiens, DisGeNET, all sources

UMLS: C1333990
Class: Neoplastic Process

Score 0.3 or more (29):
- MSH2 (mutS homolog 2)
- MLH1 (mutL homolog 1)
- MSH6 (mutS homolog 6)
- PMS2 (PMS1 homolog 2, mismatch repair system component)
- EPCAM (epithelial cell adhesion molecule)
- MLH3 (mutL homolog 3)
- TGFBR2 (transforming growth factor beta receptor 2)
- FAN1 (FANCD2 and FANCI associated nuclease 1)
- APC (APC regulator of Wnt signaling pathway)
- KRAS (KRas proto-oncogene, GTPase)
- PMS1 (PMS1 homolog 1, mismatch repair system component)
- MSH3 (mutS homolog 3)
- EXO1 (exonuclease 1)
- PALB2 (partner and localizer of BRCA2)
- ATM (ATM serine/threonine kinase)
- CHEK2 (checkpoint kinase 2)
- CDH1 (cadherin 1)
- PIK3CA (phosphatidylinositol-4,5-bisphosphate 3-kinase catalytic subunit alpha)
- BARD1 (BRCA1 associated RING domain 1)
- CD44 (CD44 molecule (IN blood group))
- CDKN1B (cyclin dependent kinase inhibitor 1B)
- CTNNA1 (catenin alpha 1)
- EPHX1 (epoxide hydrolase 1)
- PTPRJ (protein tyrosine phosphatase receptor type J)
- RPS20 (ribosomal protein S20)
- SMARCA4 (SWI/SNF related BAF chromatin remodeling complex subunit ATPase 4)
- XRCC4 (X-ray repair cross complementing 4)
- SEMA4A (semaphorin 4A)
- NFKBIZ (NFKB inhibitor zeta)

Score 0.1 to 0.3 (8):
BRCA1, BRAF, BRCA2, CTNNB1, MRC1, MUTYH, TP53, FBXO11

Score below 0.1, mostly text-mined (137):
PTEN, FAP, CDKN2A, CCND1, PTGS2, RINT1, BAAT, BAX, NHS, REEP5, CD274, H3P10, NAT2, ARSA, CEACAM5, CYP1A1, EGFR, GSTM1, GSTP1, GSTT1, HDAC2, HRAS, IGF1, SMAD4, MT-CO2,
MTHFR, MYC, POLD1, POLE, RAD51C, STK11, ARID1A, BRIP1, PMS2CL, XRCC6P5, MTCO2P12, NAT1, ACVR2A, PARP1, AKT1, ALK, APBA1, APEX1, BLM, CASP2, CDX2, CEACAM3, CEACAM7, COL11A2, COMT,
KLF6, CTLA4, CYP1B1, CYP17A1, DCC, DNMT3B, ELK3, ENG, EPHB1, ERBB2, ERCC2, ETS1, FMR1, KAT2A, GJA8, HFE, IGF2, IGF2R, ITGA9, SMAD2, SMAD7, MAT2A, MAX, MCC, MDM2,
MEN1, MGMT, MMP1, MMP7, NBN, NDUFAB1, PCNA, PDCD1, SERPINA1, PIK3CB, PIK3CD, PIK3CG, PRB1, MAP2K7, PSG2, PTPRG, RAF1, RNASEL, SLC6A2, SPRR2A, SPTBN1, ST8, ZEB1, TGFB1, TIMP2,
VHL, XPA, SOCS1, AIP, LRRFIP2, CTCF, RASSF1, ANXA10, SEC63, ZHX2, SPEN, GREM1, NPTN, SGSM3, F11R, CDHR5, CDHR2, RNF43, NLRP2, CPAT1, MYH14, STN1, ATAD1, MUC16, EMB,
SLCO6A1, HEPACAM, CISD3, ARSI, GSTK1, LINC01194, MIR148A, MIR152, MIR223, MIR23B, MIR31, MIR18B
